Organism: Homo sapiens
Source: GTRD 20.06 (part 4 of 6)
Method: at least one ChIP-seq meta-cluster of the factor in the promoter, -1000 to +100 bp from the transcription start site

Bound genes, continued:
HFM1, HGFAC, HGH1, HGS, HGSNAT, HHAT, HHATL, HHEX, HHIP, HHIP-AS1, HIBADH, HIBCH, HIC1, HID1, HIF1A, HIF1A-AS3, HIF1AN, HIGD1A, HIGD2A, HIGD2B, HIKESHI, HILPDA, HILPDA-AS1, HINFP, HINT1,
HINT2, HINT3, HIP1, HIP1R, HIPK1, HIPK1-AS1, HIPK2, HIPK3, HIRA, HIRIP3, HIST1H3B, HIST1H3C, HIVEP1, HIVEP2, HIVEP3, HJURP, HK1, HK2, HK2-DT, HKDC1, HLA-A, HLA-B, HLA-C, HLA-DMA, HLA-DMB,
HLA-DPA1, HLA-DPB1, HLA-DQB1, HLA-DRB5, HLA-E, HLA-F, HLA-F-AS1, HLA-H, HLA-K, HLA-L, HLCS, HLCS-AS1, HLF, HLTF, HLTF-AS1, HLX, HM13, HM13-IT1, HMBOX1, HMBS, HMCES, HMCN1, HMG20A, HMG20B, HMGA1,
HMGA2, HMGA2-AS1, HMGB1, HMGB1P50, HMGB2, HMGB3, HMGCL, HMGCLL1, HMGCR, HMGCS1, HMGN1, HMGN2, HMGN3, HMGN3-AS1, HMGN4, HMGN5, HMGXB3, HMGXB4, HMMR, HMOX1, HMOX2, HMSD, HNF4A-AS1, HNF4G, HNMT,
HNRNPA0, HNRNPA1, HNRNPA2B1, HNRNPA3, HNRNPAB, HNRNPC, HNRNPD, HNRNPDL, HNRNPF, HNRNPH1, HNRNPH2, HNRNPH3, HNRNPK, HNRNPL, HNRNPLL, HNRNPM, HNRNPR, HNRNPU, HNRNPUL1, HNRNPUL2, HNRNPUL2-BSCL2, HOGA1, HOMER1, HOMER2, HOMER3,
HOMEZ, HOOK1, HOOK2, HOOK3, HOXA10-HOXA9, HOXA13, HOXA5, HOXB5, HOXC10, HOXC4, HOXC5, HOXD1, HP1BP3, HPCA, HPCAL1, HPCAL4, HPD, HPF1, HPGD, HPN, HPRT1, HPS1, HPS4, HPS6, HPSE,
HPX, HRAS, HRCT1, HRH1, HRK, HROB, HS1BP3, HS1BP3-IT1, HS2ST1, HS3ST1, HS3ST3B1, HS3ST5, HS6ST1, HS6ST3, HSBP1L1, HSCB, HSD11B1-AS1, HSD11B1L, HSD17B1-AS1, HSD17B10, HSD17B11, HSD17B12, HSD17B14, HSD17B4, HSD17B6,
HSD17B7, HSD17B7P2, HSD17B8, HSD3B7, HSD52, HSDL1, HSDL2, HSF1, HSF2BP, HSH2D, HSP90AA1, HSP90AB1, HSP90B1, HSPA12A, HSPA13, HSPA14, HSPA1A, HSPA1B, HSPA1L, HSPA2, HSPA2-AS1, HSPA4, HSPA4L, HSPA5, HSPA5-DT,
HSPA6, HSPA7, HSPA8, HSPA9, HSPB1, HSPB6, HSPB9, HSPBP1, HSPD1, HSPE1, HSPE1-MOB4, HSPG2, HSPH1, HTATIP2, HTATSF1, HTD2, HTR1E, HTR3A, HTR3E, HTR4, HTR5A, HTR7, HTR7P1, HTRA2, HTRA3,
HTT, HTT-AS, HUS1, HUS1B, HUWE1, HVCN1, HYAL2, HYAL3, HYCC1, HYCC2, HYDIN, HYI, HYI-AS1, HYKK, HYLS1, HYOU1, HYPK, IAH1, IARS1, IARS2, IBA57, IBA57-DT, IBTK, ICA1, ICA1L,
ICAM1, ICAM2, ICAM3, ICAM4-AS1, ICAM5, ICE1, ICMT, ICMT-DT, ID1, ID2, ID2-AS1, ID3, ID4, IDE, IDH1, IDH1-AS1, IDH2, IDH3A, IDH3B, IDH3G, IDI1, IDI2-AS1, IDNK, IDS, IDUA,
IER2, IER3, IER3IP1, IER5, IER5L, IFFO2, IFI16, IFI27, IFI27L1, IFI27L2, IFI30, IFI35, IFI6, IFIT5, IFITM1, IFITM2, IFITM3, IFNAR2, IFNGR1, IFNLR1, IFRD1, IFRD2, IFT122, IFT140, IFT172,
IFT20, IFT22, IFT25, IFT27, IFT38, IFT43, IFT46, IFT52, IFT54, IFT56, IFT57, IFT70A, IFT70B, IFT74, IFT74-AS1, IFT80, IFT81, IFT88, IFTAP, IGBP1, IGDCC4, IGF1R, IGF2BP2, IGF2BP2-AS1, IGF2BP3,
IGF2R, IGFBP3, IGFBP4, IGFBP6, IGFBP7, IGFBPL1, IGFL4, IGFLR1, IGFN1, IGHMBP2, IGHV1-24, IGHV1-3, IGHV1-67, IGHV7-27, IGHV7-81, IGKC, IGKV6-21, IGKV6D-21, IGKV6D-41, IGLV1-36, IGLV1-40, IGLV1-47, IGLV1-51, IGLV11-55, IGLV2-14,
IGLV3-21, IGLV6-57, IGLV9-49, IGLVV-66, IGSF1, IGSF11, IGSF3, IGSF8, IGSF9, IK, IKBIP, IKBKB, IKBKB-DT, IKBKE, IKBKG, IKZF2, IKZF4, IKZF5, IL10RB, IL11, IL11RA, IL12A, IL12A-AS1, IL12B, IL12RB1,
IL13, IL13RA1, IL15, IL15RA, IL17B, IL17D, IL17RA, IL17RC, IL17RD, IL18, IL18R1, IL1B, IL1R1, IL1RAP, IL1RAPL2, IL20, IL20RA, IL20RB, IL21R, IL23A, IL31RA, IL32, IL4I1, IL4R, IL5,
IL5RA, IL6, IL6-AS1, IL6R, IL6ST, IL6ST-DT, IL7, IL7R, ILDR2, ILF2, ILF3, ILF3-DT, ILK, ILKAP, ILRUN, ILRUN-AS1, IMMP1L, IMMP2L, IMMT, IMP3, IMP4, IMPA1, IMPA2, IMPACT, IMPDH1,
IMPG1, INAFM1, INAVA, INCA1, INCENP, INF2, ING1, ING2, ING2-DT, ING3, ING4, ING5, INGX, INHA, INHBA, INHBE, INIP, INKA1, INKA2, INKA2-AS1, INO80, INO80B, INO80B-WBP1, INO80C, INO80E,
INPP1, INPP4A, INPP4B, INPP5A, INPP5B, INPP5E, INPP5F, INPP5J, INPP5K, INPPL1, INSIG1, INSIG1-DT, INSIG2, INSM2, INSR, INSYN2B, INTS1, INTS10, INTS11, INTS12, INTS13, INTS14, INTS15, INTS2, INTS3,
INTS5, INTS6, INTS6-AS1, INTS6L, INTS6L-AS1, INTS7, INTS8, INTS9, INTU, INVS, IP6K1, IP6K2, IPMK, IPO11, IPO4, IPO5, IPO8, IPO9-AS1, IPPK, IQCB1, IQCC, IQCE, IQCH, IQCH-AS1, IQCK,
IQCN, IQGAP1, IQGAP2, IQSEC1, IQSEC2, IQSEC3, IQUB, IRAG1, IRAG1-AS1, IRAK1, IRAK1BP1, IRAK2, IRAK3, IRAK4, IREB2, IRF1, IRF2, IRF2BP1, IRF2BP2, IRF2BPL, IRF3, IRF4, IRF6, IRF7, IRF9,
IRS1, IRS2, IRX3, ISCA1, ISCA2, ISCU, ISG15, ISG20, ISG20L2, ISLR2, ISM1, ISOC1, ISOC2, IST1, ISY1, ISY1-RAB43, ISYNA1, ITCH, ITFG1, ITFG2, ITFG2-AS1, ITGA1, ITGA2, ITGA2B, ITGA3,
ITGA5, ITGA6, ITGA7, ITGA9, ITGA9-AS1, ITGAE, ITGAV, ITGAX, ITGB1, ITGB1-DT, ITGB1BP1, ITGB2, ITGB3, ITGB3BP, ITGB4, ITGB5, ITGB7, ITGB8, ITGB8-AS1, ITIH4, ITK, ITM2B, ITM2C, ITPA, ITPK1,
ITPKA, ITPKB, ITPR1, ITPR1-DT, ITPR2, ITPR3, ITPRID2, ITPRIP, ITPRIPL2, ITSN1, ITSN2, IVD, IVNS1ABP, IWS1, IZUMO1, IZUMO4, JADE1, JADE2, JADE3, JAG1, JAG2, JAGN1, JAK1, JAK2, JAKMIP1,
JAKMIP3, JARID2-AS1, JAZF1, JCAD, JDP2, JHY, JKAMP, JMJD1C, JMJD4, JMJD6, JMJD7-PLA2G4B, JMJD8, JMY, JOSD1, JOSD2, JPH1, JPH2, JPH3, JPT1, JPT2, JPX, JRK, JRKL, JSRP1, JTB,
JTB-DT, JUN, JUNB, JUND, JUP, KALRN, KANK1, KANK2, KANK3, KANSL1, KANSL1-AS1, KANSL1L, KANSL2, KANSL3, KANTR, KARS1, KAT2A, KAT2B, KAT5, KAT6B, KAT7P1, KAT8, KATNA1, KATNAL1, KATNAL2,
KATNB1, KATNBL1, KATNIP, KAZALD1, KAZALD1-DT, KBTBD11-OT1, KBTBD2, KBTBD3, KBTBD4, KBTBD6, KBTBD6-DT, KBTBD7, KBTBD8, KC6, KCMF1, KCNAB2, KCNB1, KCNB2, KCNC3, KCNC4, KCNC4-DT, KCND2, KCNG3, KCNH3, KCNH8,
KCNIP2, KCNIP2-AS1, KCNIP3, KCNIP4, KCNJ10, KCNJ11, KCNJ15, KCNJ5, KCNJ5-AS1, KCNK1, KCNK12, KCNK2, KCNK4-CATSPERZ, KCNK6, KCNK7, KCNMB4, KCNN2, KCNN3, KCNN4, KCNQ1, KCNQ1OT1, KCNQ2, KCNS1, KCNS3, KCNT1,
KCP, KCTD1, KCTD10, KCTD11, KCTD12, KCTD13, KCTD14, KCTD16, KCTD17, KCTD18, KCTD19, KCTD2, KCTD20, KCTD21, KCTD3, KCTD5, KCTD6, KCTD7, KCTD8, KCTD9, KDELR1, KDELR2, KDELR3, KDM1B, KDM2A,
KDM2B, KDM3A, KDM3B, KDM4A, KDM4B, KDM4C, KDM4D, KDM5A, KDM5B, KDM5C, KDM6A, KDM7A, KDM7A-DT, KDM8, KDR, KDSR, KDSR-DT, KEAP1, KGD4, KHDC1, KHDC1-AS1, KHDRBS1, KHDRBS2, KHDRBS3, KHK,
KHNYN, KHSRP, KIAA0040, KIAA0232, KIAA0319, KIAA0319L, KIAA0513, KIAA0586, KIAA0753, KIAA0825, KIAA0930, KIAA1143, KIAA1191, KIAA1210, KIAA1217, KIAA1328, KIAA1549, KIAA1586, KIAA1614, KIAA1671, KIAA1671-AS1, KIAA1958, KIAA2013, KICS2, KIDINS220,
KIF11, KIF13A, KIF14, KIF15, KIF16B, KIF17, KIF18A, KIF18B, KIF1B, KIF1C, KIF20A, KIF20B, KIF21A, KIF22, KIF23, KIF23-AS1, KIF26B, KIF27, KIF2A, KIF2C, KIF3A, KIF3B, KIF3C, KIF4A, KIF5B,
KIF6, KIF9, KIFAP3, KIFBP, KIFC1, KIFC2, KIFC3, KIN, KIRREL1, KIRREL3, KISS1, KITLG, KIZ, KLC1, KLC2, KLC3, KLC4, KLF10, KLF11, KLF13, KLF15, KLF16, KLF2, KLF2-DT, KLF3,
KLF4, KLF5, KLF6, KLF7, KLHDC1, KLHDC10, KLHDC2, KLHDC3, KLHDC4, KLHDC8B, KLHDC9, KLHL11, KLHL13, KLHL17, KLHL18, KLHL2, KLHL20, KLHL21, KLHL22, KLHL24, KLHL25P1, KLHL26, KLHL27, KLHL28, KLHL29,
KLHL3, KLHL32, KLHL35, KLHL36, KLHL5, KLHL7, KLHL8, KLLN, KLRG1, KLRG2, KLRK1, KMT2A, KMT2B, KMT2C, KMT2D, KMT5A, KMT5B, KMT5C, KNL1, KNOP1, KNSTRN, KNTC1, KPNA1, KPNA2, KPNA2P1,
KPNA3, KPNA4, KPNA5, KPNA6, KPNB1, KPNB1-DT, KPTN, KRABD3, KRABD4, KRABD5, KRAS, KRCC1, KREMEN2, KRI1, KRIT1, KRR1, KRT10, KRT10-AS1, KRT15, KRT16, KRT16P3, KRT17, KRT18, KRT18P13, KRT18P26,
KRT19, KRT24, KRT36, KRT7, KRT7-AS, KRT78, KRT8, KRT80, KRT8P12, KRTAP12-2, KRTAP19-1, KRTAP2-1, KRTAP2-3, KRTAP20-4, KRTAP4-6, KRTAP4-8, KRTAP4-9, KRTAP5-5, KRTAP5-AS1, KRTAP9-6, KRTCAP2, KRTCAP3, KRTDAP, KSR1, KSR2,
KTN1, KTN1-AS1, KYAT1, KYAT3, L2HGDH, L34079.3, L3HYPDH, L3MBTL1, L3MBTL2, L3MBTL3, L3MBTL4-AS1, LACC1, LACTB, LACTB2, LACTB2-AS1, LAD1, LAMA1, LAMA2, LAMA3, LAMB1, LAMB2, LAMB3, LAMB4, LAMC1, LAMC2,
LAMP1, LAMP2, LAMTOR1, LAMTOR2, LAMTOR3, LAMTOR4, LAMTOR5, LAMTOR5-AS1, LANCL1, LANCL2, LAP3, LAPTM4A, LAPTM4B, LARGE1, LARP1, LARP1B, LARP4, LARP4B, LARP4B-DT, LARP6, LARP7, LARS1, LARS2, LAS1L, LASP1,
LAT2, LATS1, LATS2, LAYN, LBHD1, LBR, LBX2, LCA5, LCA5L, LCDR, LCIIAR, LCK, LCLAT1, LCMT1, LCMT2, LCN15, LCN2, LCN8, LCOR, LCORL, LCT-AS1, LDAF1, LDB1, LDB3, LDC1P,
LDHA, LDHB, LDHD, LDLR, LDLRAD3, LDLRAD4, LDLRAP1, LEF1, LEF1-AS1, LEKR1, LEMD1, LEMD2, LEMD3, LENEP, LENG1, LENG8, LENG8-AS1, LENG9, LEO1, LEPR, LEPROT, LERFS, LETM1, LETM2, LETMD1,
LFNG, LGALS1, LGALS12, LGALS3BP, LGALS8, LGALSL, LGI2, LGI4, LGR4, LGR4-AS1, LGR6, LHB, LHFPL2, LHFPL5, LHFPL6, LHPP, LHX4, LHX6, LHX9, LIAS, LIAT1, LIF-AS1, LIFR, LIFR-AS1, LIG1,
LIG3, LIG4, LILRB4, LIMA1, LIMCH1, LIMD1, LIMD2, LIMK1, LIMK2, LIMS1, LIMS2, LIN37, LIN52, LIN54, LIN7B, LIN7C, LIN9, LINC-PINT, LINC00173, LINC00174, LINC00229, LINC00240, LINC00327, LINC00339, LINC00454,
LINC00460, LINC00466, LINC00467, LINC00471, LINC00472, LINC00473, LINC00484, LINC00485, LINC00513, LINC00540, LINC00543, LINC00574, LINC00620, LINC00629, LINC00632, LINC00648, LINC00652, LINC00662, LINC00664, LINC00667, LINC00680, LINC00682, LINC00706, LINC00847, LINC00853,
LINC00856, LINC00857, LINC00863, LINC00869, LINC00881, LINC00886, LINC00896, LINC00898, LINC00908, LINC00910, LINC00933, LINC00937, LINC00941, LINC00957, LINC01003, LINC01011, LINC01012, LINC01013, LINC01089, LINC01093, LINC01098, LINC01104, LINC01108, LINC01116, LINC01124,
LINC01126, LINC01128, LINC01132, LINC01134, LINC01140, LINC01144, LINC01145, LINC01159, LINC01168, LINC01194, LINC01224, LINC01227, LINC01234, LINC01270, LINC01273, LINC01275, LINC01285, LINC01322, LINC01347, LINC01348, LINC01356, LINC01359, LINC01366, LINC01399, LINC01402,
LINC01404, LINC01409, LINC01410, LINC01411, LINC01414, LINC01426, LINC01429, LINC01431, LINC01433, LINC01446, LINC01451, LINC01460, LINC01465, LINC01483, LINC01485, LINC01502, LINC01547, LINC01550, LINC01558, LINC01563, LINC01569, LINC01572, LINC01585, LINC01600, LINC01605,
LINC01607, LINC01623, LINC01629, LINC01635, LINC01637, LINC01638, LINC01686, LINC01703, LINC01728, LINC01730, LINC01762, LINC01775, LINC01778, LINC01779, LINC01807, LINC01817, LINC01829, LINC01833, LINC01843, LINC01844, LINC01849, LINC01852, LINC01864, LINC01888, LINC01890,
LINC01902, LINC01910, LINC01947, LINC01954, LINC01962, LINC01964, LINC01970, LINC01972, LINC01978, LINC01990, LINC01998, LINC02018, LINC02026, LINC02028, LINC02029, LINC02068, LINC02090, LINC02098, LINC02166, LINC02168, LINC02175, LINC02192, LINC02193, LINC02210, LINC02210-CRHR1,
LINC02236, LINC02241, LINC02259, LINC02268, LINC02273, LINC02280, LINC02281, LINC02288, LINC02310, LINC02321, LINC02324, LINC02325, LINC02352, LINC02356, LINC02361, LINC02372, LINC02434, LINC02449, LINC02453, LINC02454, LINC02458, LINC02482, LINC02504, LINC02525, LINC02541,
LINC02569, LINC02577, LINC02579, LINC02593, LINC02609, LINC02613, LINC02614, LINC02615, LINC02643, LINC02671, LINC02679, LINC02684, LINC02693, LINC02709, LINC02716, LINC02722, LINC02724, LINC02733, LINC02749, LINC02762, LINC02764, LINC02774, LINC02777, LINC02798, LINC02800,
LINC02831, LINC02843, LINC02844, LINC02846, LINC02848, LINC02863, LINC02870, LINC02873, LINC02875, LINC02897, LINC02901, LINC02958, LINC02961, LINC02963, LINC02971, LINC02980, LINC02981, LINC02983, LINC02984, LINC02985, LINC02987, LINC03009, LINC03014, LINC03015, LINC03033,
LINC03051, LINC03052, LINC03099, LINC03140, LINC03143, LINC03146, LINC03235, LINGO1, LINS1, LIPA, LIPG, LIPT1, LIPT2, LIPT2-AS1, LITAF, LITATS1, LIX1L-AS1, LL0XNC01-250H12.3, LLGL1, LLGL2, LLPH, LLPH-DT, LMAN1L, LMAN2, LMAN2L,
LMBR1, LMBR1L, LMBRD1, LMBRD2, LMCD1, LMF1, LMF2, LMLN, LMNA, LMNB1, LMNB1-DT, LMNB2, LMNTD1, LMNTD2, LMO1, LMO2, LMO3, LMO4, LMO7, LMO7-AS1, LMOD1, LMOD3, LMTK1, LMTK3, LMX1B,
LMX1B-DT, LNC-LBCS, LNCATV, LNCMB1, LNCOC1, LNCTAM34A, LNPEP, LNPK, LNX1-AS2, LNX2, LOC100128770, LOC100129434, LOC100130612, LOC100131041, LOC100131496, LOC100287290, LOC100287808, LOC100288416, LOC100288637, LOC100289230, LOC100418723, LOC100419318, LOC100421116, LOC100421257, LOC100421259,
LOC100421658, LOC100422399, LOC100505942, LOC100506235, LOC100506405, LOC100507053, LOC100507250, LOC100652758, LOC100996437, LOC100996660, LOC101060000, LOC101926907, LOC101926964, LOC101927253, LOC101927344, LOC101927557, LOC101927572, LOC101927588, LOC101927608, LOC101927609, LOC101927687, LOC101927702, LOC101927708, LOC101927993, LOC101928053,
LOC101928188, LOC101928450, LOC101928782, LOC101928796, LOC101928994, LOC101929269, LOC101929270, LOC101929408, LOC101929470, LOC101929488, LOC101929494, LOC101929536, LOC101929566, LOC101929657, LOC102467226, LOC102546299, LOC102606466, LOC102723324, LOC102723701, LOC102723971, LOC102724087, LOC102724135, LOC102724594, LOC102724624, LOC102724877,
LOC105274304, LOC105369147, LOC105369167, LOC105369728, LOC105369885, LOC105370024, LOC105370047, LOC105370061, LOC105370103, LOC105370532, LOC105370777, LOC105370792, LOC105370802, LOC105370921, LOC105370947, LOC105371062, LOC105371083, LOC105371240, LOC105371430, LOC105371508, LOC105371789, LOC105371899, LOC105371956, LOC105372126, LOC105372143,
LOC105372165, LOC105372253, LOC105372295, LOC105372424, LOC105372430, LOC105372435, LOC105372441, LOC105372480, LOC105372705, LOC105372988, LOC105373418, LOC105373496, LOC105373888, LOC105373974, LOC105374308, LOC105374655, LOC105374901, LOC105375589, LOC105376060, LOC105376805, LOC105376944, LOC105377134, LOC105377155, LOC105377261, LOC105377603,
LOC105378289, LOC105378482, LOC105378933, LOC105379109, LOC107984195, LOC107984643, LOC107984948, LOC107985532, LOC107985792, LOC107986277, LOC107986453, LOC117779438, LOC122526780, LOC124900193, LOC124900217, LOC124900224, LOC124900268, LOC124900275, LOC124900339, LOC124900372, LOC124900375, LOC124900414, LOC124900430, LOC124900473, LOC124900542,
LOC124900637, LOC124901355, LOC124901405, LOC124901449, LOC124901582, LOC124901619, LOC124901990, LOC124902013, LOC124902108, LOC124902453, LOC124902629, LOC124902723, LOC124902769, LOC124902860, LOC124903031, LOC124903398, LOC124903523, LOC124903629, LOC124903667, LOC124903852, LOC124903931, LOC124904048, LOC124904137, LOC124904154, LOC124904411,
LOC124904522, LOC124904535, LOC124904613, LOC124904631, LOC124904642, LOC124904686, LOC124904695, LOC124904795, LOC124904890, LOC124904917, LOC124904975, LOC124905119, LOC124905134, LOC124905173, LOC124905258, LOC124905716, LOC124906209, LOC124906685, LOC124906712, LOC124907725, LOC124907880, LOC124909376, LOC124909425, LOC127814295, LOC283038,
LOC283299, LOC284788, LOC388282, LOC389602, LOC390332, LOC400748, LOC613206, LOC646012, LOC646548, LOC728488, LOC729732, LOC730098, LOC730668, LOH12CR2, LONP1, LONP2, LONRF1, LONRF3, LOX, LOXL1, LOXL1-AS1, LOXL2, LOXL3, LOXL4, LPAR1,
LPAR2, LPAR5, LPCAT1, LPCAT2, LPCAT2BP, LPCAT3, LPCAT4, LPGAT1, LPGAT1-AS1, LPIN1, LPIN2, LPIN3, LPL, LPP, LPP-AS2, LRAT, LRATD1, LRATD2, LRBA, LRCH1, LRCH3, LRCH4, LRFN3, LRFN4, LRGUK,
LRIF1, LRIG1, LRIG2, LRIG2-DT, LRIG3, LRIG3-DT, LRP1, LRP1-AS, LRP10, LRP11, LRP11-AS1, LRP12, LRP1B, LRP2, LRP2BP, LRP3, LRP4, LRP4-AS1, LRP5, LRP5L, LRP6, LRPAP1, LRPPRC, LRR1, LRRC1,
LRRC14, LRRC15, LRRC2, LRRC2-AS1, LRRC20, LRRC23, LRRC27, LRRC28, LRRC3-DT, LRRC32, LRRC34, LRRC36, LRRC37A11P, LRRC37A3, LRRC37A5P, LRRC37A6P, LRRC37B, LRRC40, LRRC41, LRRC42, LRRC43, LRRC45, LRRC47, LRRC49, LRRC51,
LRRC57, LRRC58, LRRC59, LRRC61, LRRC71, LRRC75A, LRRC75B, LRRC78P, LRRC8A, LRRC8B, LRRC8C, LRRC8C-DT, LRRC8D, LRRC8E, LRRCC1, LRRD1, LRRFIP1, LRRFIP2, LRRIQ1, LRRIQ3, LRRK1, LRRK2, LRRN2, LRRN4, LRRTM3,
LRRTM4, LRSAM1, LRWD1, LSAMP, LSG1, LSM1, LSM10, LSM11, LSM12, LSM14A, LSM14B, LSM2, LSM4, LSM5, LSM6, LSM7, LSM8, LSP1, LSP1P4, LSR, LSS, LST1, LTA4H, LTAP1, LTB4R2,
LTBP1, LTBP2, LTBP3, LTBP4, LTBR, LTK, LTN1, LTO1, LTV1, LUARIS, LUC7L, LUC7L2, LURAP1L, LUZP1, LXN, LY6E, LY6G5C, LY6K, LY6S-AS1, LY75, LY9, LYAR, LYN, LYNX1, LYPD1,
LYPD3, LYPD5, LYPD6, LYPD6B, LYPLA1, LYPLA2, LYPLAL1, LYPLAL1-DT, LYRM1, LYRM2, LYRM4, LYRM7, LYRM9, LYSET, LYSMD1, LYSMD2, LYSMD3, LYSMD4, LYST, LZTFL1, LZTR1, LZTS2, LZTS3, M6PR, MAB21L3,
MAB21L4, MACF1, MACIR, MACO1, MACROD1, MACROH2A1, MAD1L1, MAD2L1, MAD2L1BP, MAD2L2, MADCAM1, MADD, MAEA, MAEL, MAF, MAF1, MAFA, MAFB, MAFF, MAFG, MAFK, MAGEB2, MAGED1, MAGED2, MAGEE1,
MAGEF1, MAGEH1, MAGI1, MAGI2, MAGI2-AS3, MAGI3, MAGIX, MAGOH, MAGOH-DT, MAGOHB, MAGT1, MAIP1, MAK, MAK16, MAL2, MALAT1, MALL, MALT1, MAML1, MAML2, MAML3, MAMLD1, MAN1A1, MAN1A2, MAN1B1,
MAN1B1-DT, MAN1C1, MAN2A1, MAN2A2, MAN2B1, MAN2B2, MAN2C1, MANBA, MANCR, MANEA, MANEA-DT, MANEAL, MANF, MANSC1, MAOA, MAP1A, MAP1B, MAP1LC3A, MAP1LC3B, MAP1LC3B2, MAP1S, MAP2, MAP2K1, MAP2K2, MAP2K3,
MAP2K4, MAP2K4P1, MAP2K5, MAP2K5-DT, MAP2K6, MAP2K7, MAP3K1, MAP3K10, MAP3K11, MAP3K12, MAP3K14, MAP3K15, MAP3K2, MAP3K2-DT, MAP3K20, MAP3K21, MAP3K3, MAP3K4, MAP3K5, MAP3K6, MAP3K7, MAP3K7CL, MAP3K8, MAP3K9, MAP3K9-DT,
MAP4, MAP4K1, MAP4K2, MAP4K3, MAP4K3-DT, MAP4K4, MAP4K5, MAP6D1, MAP7-AS1, MAP7D1, MAP7D3, MAP9, MAPDA, MAPK1, MAPK10, MAPK12, MAPK13, MAPK14, MAPK15, MAPK1IP1L, MAPK3, MAPK6, MAPK6-DT, MAPK7, MAPK8,
MAPK8IP1, MAPK8IP3, MAPK9, MAPK9-DT, MAPKAP1, MAPKAPK2, MAPKAPK3, MAPKAPK5, MAPKAPK5-AS1, MAPKBP1, MAPRE1, MAPRE2, MAPRE3, MAPT, MARCHF10, MARCHF10-DT, MARCHF2, MARCHF3, MARCHF5, MARCHF6, MARCHF6-DT, MARCHF7, MARCHF8, MARCHF9, MARCKS,
MARF1, MARK1, MARK2, MARK2P19, MARK3, MARK4, MARS1, MARS2, MARVELD1, MARVELD2, MAST1, MAST2, MAST3, MAST4, MASTL, MAT2A, MAT2B, MATCAP1, MATCAP2, MATK, MATN1, MATN1-AS1, MATN2, MATN3, MATN4,
MATR3, MAU2, MAX, MAZ, MB, MB21D2, MBD1, MBD2, MBD3, MBD3L1, MBD4, MBD5, MBD6, MBIP, MBL1P, MBLAC1, MBLAC2, MBNL1, MBNL2, MBNL3, MBOAT1, MBOAT2, MBOAT7, MBP, MBTD1,
MBTPS1, MBTPS2, MC1R, MC3R, MC5R, MCAM, MCAT, MCC, MCCC1, MCCC2, MCEE, MCF2L, MCF2L2, MCFD2, MCIDAS, MCL1, MCM10, MCM2, MCM3, MCM3AP, MCM3AP-AS1, MCM4, MCM5, MCM6, MCM7,
MCM8, MCM8-AS1, MCM9, MCMBP, MCOLN1, MCOLN2, MCOLN3, MCPH1, MCPH1-DT, MCRIP1, MCRIP2, MCRS1, MCTP1, MCTP2, MCTS1, MCTS2, MCU, MCUB, MCUR1, MDC1, MDFI, MDFIC, MDGA1, MDH1, MDH1B,
MDH2, MDK, MDM2, MDM4, MDN1, MDP1, MDS2, ME1, ME2, ME3, MEA1, MEAF6, MEAK7, MECOM, MECR, MED1, MED10, MED11, MED12L, MED13, MED13L, MED14, MED15, MED17, MED18,
MED19, MED20, MED21, MED22, MED23, MED24, MED25, MED26, MED27, MED28, MED28-DT, MED29, MED30, MED31, MED4, MED6, MED7, MED8, MEF2A, MEF2C, MEF2C-AS1, MEF2C-AS2, MEF2D, MEGF10, MEGF6,
MEGF8, MEGF9, MEIG1, MEIS1, MEIS2, MELK, MELTF, MELTF-AS1, MEMO1, MEMO1P4, MEN1, MEOX1, MEPCE, MERTK, MESD, MESP1, MEST, MET, METAP1, METAP1D, METAP2, Metazoa_SRP, METRNL, METTL1, METTL13,
METTL14-DT, METTL15, METTL16, METTL17, METTL18, METTL21A, METTL22, METTL23, METTL25, METTL25B, METTL26, METTL27, METTL2B, METTL3, METTL4, METTL5, METTL6, METTL8, METTL9, MEX3A, MEX3B, MEX3C, MEX3D, MFAP1, MFAP2,
MFAP3, MFF, MFF-DT, MFGE8, MFHAS1, MFN1, MFN2, MFNG, MFSD1, MFSD11, MFSD12, MFSD2A, MFSD6, MFSD8, MGA, MGAT1, MGAT2, MGAT4A, MGAT4B, MGAT5, MGAT5B, MGC16275, MGLL, MGME1, MGRN1,
MGST1, MGST2, MGST3, MHENCR, MIA2, MIA2-AS1, MIA3, MIAT, MIATNB, MIB1, MIB2, MICA, MICAL1, MICAL2, MICAL3, MICALL1, MICALL2, MICB, MICOS10, MICOS10-DT, MICOS13, MICU1, MICU2, MICU3, MID1,
MID1IP1, MID2, MIDEAS, MIDEAS-AS1, MIDN, MIEF1, MIEF2, MIEN1, MIER1, MIER2, MIER3, MIF, MIF4GD, MIF4GD-DT, MIGA1, MIGA2, MIIP, MILIP, MILR1, MIMS1, MIMS2, MINCR, MINDY1, MINDY2, MINDY2-DT,
MINDY3, MINK1, MINPP1, MIOS, MIOX, MIPEP, MIPEPP3, MIPOL1, MIR1-1HG, MIR100HG, MIR1207, MIR1208, MIR1238, MIR1249, MIR1258, MIR1260B, MIR1289-1, MIR1302-3, MIR130AHG, MIR132, MIR137HG, MIR142HG, MIR1470, MIR148A, MIR148B,
MIR152, MIR153-1, MIR1538, MIR1587, MIR17HG, MIR191, MIR1915, MIR1915HG, MIR193A, MIR193BHG, MIR194-2HG, MIR196A2, MIR210, MIR210HG, MIR2113HG, MIR212, MIR218-1, MIR219A1, MIR22HG, MIR23A, MIR25, MIR27A, MIR301B, MIR3065, MIR30A,
MIR3124, MIR3128, MIR3142HG, MIR3143, MIR3151, MIR3153, MIR3154, MIR3165, MIR3178, MIR3180-4, MIR3180-5, MIR3181, MIR3185, MIR3188, MIR3189, MIR3190, MIR3193, MIR3196, MIR320A, MIR338, MIR34AHG, MIR34B, MIR34C, MIR3613, MIR3621,
MIR3646, MIR3659HG, MIR365BHG, MIR3661, MIR3663, MIR3678, MIR3681HG, MIR3684, MIR375, MIR378D2HG, MIR3913-1, MIR3928, MIR3934, MIR3936HG, MIR3939, MIR4258, MIR4259, MIR4289, MIR4293, MIR4420, MIR4425, MIR4432HG, MIR4435-1, MIR4449, MIR4456,
MIR4458HG, MIR4470, MIR4479, MIR4482, MIR4487, MIR4492, MIR449C, MIR4500HG, MIR4505, MIR4512, MIR4515, MIR4519, MIR4520-2, MIR4521, MIR4522, MIR4525, MIR4530, MIR4531, MIR4536-1, MIR4638, MIR4645, MIR4655, MIR4669, MIR4672, MIR4674,
MIR4710, MIR4715, MIR4716, MIR4727, MIR4733, MIR4733HG, MIR4734, MIR4754, MIR4757, MIR4770, MIR4787, MIR4795, MIR4999, MIR503, MIR5087, MIR5091, MIR5093, MIR5188, MIR548AL, MIR548AW, MIR548U, MIR548Z, MIR5689HG, MIR5695, MIR5696,
MIR5700, MIR5702, MIR5708, MIR574, MIR583, MIR584, MIR587, MIR602, MIR6068, MIR6075, MIR6080, MIR6090, MIR6124, MIR615, MIR618, MIR619, MIR623, MIR638, MIR648, MIR657, MIR662, MIR6720, MIR6728, MIR6735, MIR6736,
MIR6737, MIR6775, MIR6781, MIR6782, MIR6790, MIR6797, MIR6821, MIR6853, MIR6855, MIR6860, MIR6888, MIR6891, MIR7-2, MIR7-3, MIR7-3HG, MIR7153, MIR7155, MIR759, MIR760, MIR762, MIR762HG, MIR7845, MIR7848, MIR7974, MIR8052,
MIR8071-1, MIR8089, MIR877, MIR924HG, MIR933, MIR99AHG, MIRLET7I, MIS12, MIS18A, MIS18BP1, MISO1, MISP3, MITD1, MITF, MIX23, MKI67, MKKS, MKLN1, MKLN1-AS, MKNK1, MKNK2, MKRN1, MKRN2, MKRN3, MKX,
MLEC, MLF1, MLF1-DT, MLF2, MLH1, MLH3, MLKL, MLLT1, MLLT10, MLLT3, MLLT6, MLPH, MLST8, MLX, MLXIP, MLXIPL, MLYCD, MMAB, MMACHC, MMADHC, MMEL1, MMP11, MMP14, MMP15, MMP16,
MMP19, MMP24, MMP7, MMP9, MMRN2, MMS19, MMS22L, MMUT, MNAT1, MND1, MNMIP1, MNS1, MNT, MNX1, MOAP1, MOB1A, MOB1B, MOB3A, MOB3B, MOB3C, MOB4, MOCOS, MOCS1, MOCS2, MOCS2-DT,
MOCS3, MOGS, MOK, MON1A, MON1B, MON2, MORC2, MORC3, MORC4, MORF4L1, MORF4L2, MORN1, MORN3, MORN4, MORN5, MOSMO, MOSPD1, MOSPD2, MOSPD3, MOV10, MPC1, MPC2, MPDU1, MPDU1-AS1, MPDZ,
MPG, MPHOSPH10, MPHOSPH6, MPHOSPH8, MPHOSPH9, MPI, MPLKIP, MPND, MPO, MPP1, MPP2, MPP3, MPPE1, MPPED2, MPRIP, MPST, MPV17, MPV17L2, MPZ, MPZL1, MPZL2, MPZL3, MRAS, MRC2, MRE11,
MREG, MRFAP1, MRFAP1L1, MRFAP1L2, MRGBP, MRGPRF, MRGPRF-AS1, MRGPRG-AS1, MRI1, MRM1, MRM2, MRM3, MRNIP, MRNIP-DT, MRO, MROH1, MROH5, MROH8, MRPL1, MRPL11, MRPL12, MRPL13, MRPL14, MRPL15, MRPL16,
MRPL17, MRPL18, MRPL19, MRPL2, MRPL20, MRPL20-AS1, MRPL21, MRPL22, MRPL24, MRPL28, MRPL3, MRPL30, MRPL32, MRPL33, MRPL34, MRPL35, MRPL36, MRPL37, MRPL38, MRPL39, MRPL4, MRPL40, MRPL41, MRPL42, MRPL43,
MRPL44, MRPL45, MRPL46, MRPL47, MRPL48, MRPL49, MRPL50, MRPL51, MRPL53, MRPL54, MRPL55, MRPL57P7, MRPL58, MRPL9, MRPS10, MRPS11, MRPS12, MRPS14, MRPS15, MRPS16, MRPS17, MRPS18A, MRPS18B, MRPS18C, MRPS2,
MRPS21, MRPS22, MRPS23, MRPS24, MRPS25, MRPS26, MRPS27, MRPS28, MRPS30, MRPS30-DT, MRPS31, MRPS31P5, MRPS33, MRPS34, MRPS5, MRPS6, MRPS7, MRPS9, MRPS9-AS1, MRRF, MRTFA, MRTFB, MRTO4, MS4A15, MS4A3,
MSANTD1, MSANTD2, MSANTD2-AS1, MSANTD3, MSANTD4, MSH2, MSH3, MSH4, MSH5, MSH5-SAPCD1, MSH6, MSI1, MSI2, MSL1, MSL2, MSL3, MSL3P1, MSLN, MSMO1, MSMP, MSN, MSRA, MSRB1, MSRB2, MST1,
MST1L, MST1R, MSTO1, MSX2, MT1A, MT1E, MT1X, MT2A, MTA1, MTA1-DT, MTA2, MTA3, MTARC1, MTARC2, MTBP, MTCH1, MTCH2, MTCL1, MTCL2, MTCO1P53, MTCP1, MTDH, MTERF1, MTERF2, MTERF3,
MTERF4, MTF1, MTF2, MTFMT, MTFP1, MTFR1, MTFR1L, MTFR2, MTG1, MTG2, MTHFD1, MTHFD1L, MTHFD2, MTHFD2L, MTHFR, MTHFS, MTHFSD, MTIF2, MTIF3, MTLN, MTM1, MTMR10, MTMR11, MTMR12, MTMR14,
MTMR2, MTMR3, MTMR4, MTMR7, MTMR8, MTMR9, MTMR9LP, MTNAP1, MTND1P34, MTO1, MTOR, MTPAP, MTPN, MTR, MTRES1, MTREX, MTRF1, MTRF1L, MTRFR, MTRR, MTSS1, MTSS2, MTTP, MTURN, MTUS1,
MTUS1-DT, MTUS2, MTX1, MTX2, MUC1, MUC12-AS1, MUC4, MUL1, MUS81, MUTYH, MVB12A, MVB12B, MVD, MVK, MVP, MX1, MX2, MXD1, MXD3, MXD4, MXI1, MXRA7, MYADM, MYB, MYBBP1A,
MYBL1, MYBL2, MYC, MYCBP, MYCBP2, MYCBP2-AS1, MYCBPAP, MYCL, MYCN, MYD88, MYDGF, MYEF2, MYEOV, MYG1, MYH10, MYH9, MYH9-DT, MYL11, MYL12-AS1, MYL12A, MYL12B, MYL2, MYL5, MYL6, MYL6B,
MYL6B-AS1, MYLIP, MYLK, MYNN, MYO10, MYO15A, MYO15B, MYO18A, MYO19, MYO1B, MYO1B-AS1, MYO1C, MYO1D, MYO1E, MYO1F, MYO1G, MYO1H, MYO3A, MYO3B-AS1, MYO5A, MYO5B, MYO5C, MYO6, MYO7A, MYO9B,
MYOF, MYOM1, MYOM2, MYOM3, MYORG, MYPOP, MYRF, MYRF-AS1, MYSM1, MYZAP, MZF1, MZT1, MZT2A, MZT2B, N4BP1, N4BP2, N4BP2L2, N4BP3, NAA10, NAA15, NAA16, NAA20, NAA30, NAA35, NAA38,
NAA40, NAA50, NAA50P2, NAA60, NAA80, NAAA, NAALAD2, NAALADL2, NAB1, NAB2, NABP1, NABP2, NACA, NACA4P, NACC1, NACC2, NADK, NADK2, NADSYN1, NAE1, NAF1, NAGA, NAGK, NAGLU, NAGPA,
NAGPA-AS1, NAGS, NAIF1, NALCN, NALCN-AS1, NALF1, NALT1, NAMPT, NAMPT-AS1, NANOS1, NANOS3, NANS, NAP1L1, NAP1L3, NAP1L4, NAPA, NAPB, NAPEPLD, NAPG, NAPRT, NARF, NARF-AS2, NARS1, NARS2, NASP,
NAT10, NAT14, NATD1, NAV1, NAV2, NAV3, NAXD-AS1, NAXE, NBAS, NBDY, NBEA, NBEAL1, NBEAL2, NBPF1, NBPF12, NBPF15, NBPF19, NBPF25P, NBPF26, NBPF3, NBR1, NBR2, NCALD, NCAM2, NCAPD2,
NCAPD3, NCAPG, NCAPG2, NCAPH, NCAPH2, NCBP1, NCBP2, NCBP2AS2, NCBP3, NCDN, NCEH1, NCF4, NCF4-AS1, NCK1, NCK1-DT, NCK2, NCKAP1, NCKAP5L, NCKIPSD, NCLN, NCOA1, NCOA2, NCOA4, NCOA5, NCOA6,
NCOA7, NCOR1, NCOR2, NCSTN, NDC1, NDC80, NDE1, NDEL1, NDFIP1, NDFIP2, NDFIP2-AS1, NDNF, NDOR1, NDRG1, NDRG2, NDRG3, NDRG4, NDST1, NDST2, NDST3, NDUFA10, NDUFA11, NDUFA12, NDUFA13, NDUFA2,
NDUFA3, NDUFA6, NDUFA6-DT, NDUFA7, NDUFA9, NDUFAB1, NDUFAF1, NDUFAF2, NDUFAF3, NDUFAF4, NDUFAF5, NDUFAF6, NDUFAF7, NDUFAF8, NDUFB1, NDUFB10, NDUFB11, NDUFB2, NDUFB2-AS1, NDUFB3, NDUFB4, NDUFB5, NDUFB6, NDUFB7, NDUFB8,
NDUFB9, NDUFC1, NDUFC2, NDUFC2-KCTD14, NDUFS1, NDUFS2, NDUFS3, NDUFS4, NDUFS5, NDUFS6, NDUFS7, NDUFS8, NDUFV1, NDUFV1-DT, NDUFV2, NDUFV2-AS1, NDUFV3, NEAT1, NEBL, NECAB2, NECAB3, NECAP1, NECAP2, NECTIN1, NECTIN2,
NECTIN3, NEDD1, NEDD4, NEDD4L, NEDD8, NEDD8-MDP1, NEDD9, NEGR1, NEIL1, NEIL2, NEIL3, NEK1, NEK10, NEK11, NEK2, NEK2-DT, NEK3, NEK4, NEK5, NEK6, NEK7, NEK8, NEK9, NELFA, NELFB,
NELFCD, NELFE, NELL2, NEMF, NEMP1, NEMP2, NEMP2-DT, NENF, NEO1, NEPRO-AS1, NES, NET1, NEU1, NEU3, NEURL1B, NEURL2, NEURL3, NEURL4, NEXN, NEXN-AS1, NF1, NF2, NFAT5, NFATC1, NFATC2,
NFATC2IP, NFATC3, NFATC4, NFE2, NFE2L1, NFE2L1-DT, NFE2L2, NFE2L3, NFE4, NFIA, NFIB, NFIB-AS1, NFIC, NFIL3, NFIX, NFKB1, NFKB2, NFKBIA, NFKBID, NFKBIE, NFKBIL1, NFKBIZ, NFRKB, NFS1, NFX1,
NFXL1, NFYA, NFYB, NFYC, NGDN, NGEF, NGF, NGF-AS1, NGFR, NGLY1, NGRN, NHEJ1, NHERF1, NHERF2, NHLRC1, NHLRC2, NHLRC3, NHP2, NHS, NHSL1, NHSL2, NHSL3, NIBAN1, NIBAN2, NIBAN3,
NICN1, NICOL1, NID2, NIF3L1, NIFK, NIFK-AS1, NIN, NINJ1, NINJ2, NINJ2-AS1, NINL, NIP7, NIPA1, NIPA2, NIPAL1, NIPAL2, NIPAL3, NIPBL, NIPSNAP1, NIPSNAP2, NIPSNAP3A, NISCH, NIT1, NIT2, NKAIN1

Factor: CDKN1B (cyclin dependent kinase inhibitor 1B)
